Organism: Mus musculus
Source: miEAA, NPInter mature

microRNAs (2):
mmu-miR-381-3p, mmu-miR-539-3p

microRNA set: NONMMUG016097
